Salivirus FHB full_polyprotein 1..2365
Homo sapiens, Enrichr library Virus-Host PPI P-HIPSTer 2020

Set type: human proteins that interact, or are predicted to interact, with a virus or viral protein
Resource: http://phipster.org/

Genes (54):
- AP2A1 (adaptor related protein complex 2 subunit alpha 1)
- APP (amyloid beta precursor protein)
- ATM (ATM serine/threonine kinase)
- B2M (beta-2-microglobulin)
- BAG3 (BAG cochaperone 3)
- BRCA1 (BRCA1 DNA repair associated)
- CD8A (CD8 subunit alpha)
- CSNK2A1 (casein kinase 2 alpha 1)
- CUL1 (cullin 1)
- EGFR (epidermal growth factor receptor)
- ELAVL1 (ELAV like RNA binding protein 1)
- EP300 (EP300 lysine acetyltransferase)
- ESR1 (estrogen receptor 1)
- EZR (ezrin)
- FN1 (fibronectin 1)
- GRB2 (growth factor receptor bound protein 2)
- GSK3B (glycogen synthase kinase 3 beta)
- H2AC18 (H2A clustered histone 18)
- H2AC20 (H2A clustered histone 20)
- H2AC4 (H2A clustered histone 4)
- H2AC7 (H2A clustered histone 7)
- H2AX (H2A.X variant histone)
- HNRNPR (heterogeneous nuclear ribonucleoprotein R)
- ICAM1 (intercellular adhesion molecule 1)
- ITGA4 (integrin subunit alpha 4)
- LILRB1 (leukocyte immunoglobulin like receptor B1)
- LILRB2 (leukocyte immunoglobulin like receptor B2)
- MSN (moesin)
- NPM1 (nucleophosmin 1)
- PFAS (phosphoribosylformylglycinamidine synthase)
- PTBP3 (polypyrimidine tract binding protein 3)
- RAD23B (RAD23 nucleotide excision repair protein B)
- RPS20 (ribosomal protein S20)
- SFN (stratifin)
- SIRT1 (sirtuin 1)
- SQSTM1 (sequestosome 1)
- SRC (SRC proto-oncogene, non-receptor tyrosine kinase)
- STAT1 (signal transducer and activator of transcription 1)
- STAT3 (signal transducer and activator of transcription 3)
- SUMO2 (small ubiquitin like modifier 2)
- TAP2 (transporter 2, ATP binding cassette subfamily B member)
- TARS1 (threonyl-tRNA synthetase 1)
- TERF2 (telomeric repeat binding factor 2)
- TP53 (tumor protein p53)
- TRIB3 (tribbles pseudokinase 3)
- UBC (ubiquitin C)
- VARS1 (valyl-tRNA synthetase 1)
- VCAM1 (vascular cell adhesion molecule 1)
- YWHAB (tyrosine 3-monooxygenase/tryptophan 5-monooxygenase activation protein beta)
- YWHAE (tyrosine 3-monooxygenase/tryptophan 5-monooxygenase activation protein epsilon)
- YWHAG (tyrosine 3-monooxygenase/tryptophan 5-monooxygenase activation protein gamma)
- YWHAH (tyrosine 3-monooxygenase/tryptophan 5-monooxygenase activation protein eta)
- YWHAQ (tyrosine 3-monooxygenase/tryptophan 5-monooxygenase activation protein theta)
- YWHAZ (tyrosine 3-monooxygenase/tryptophan 5-monooxygenase activation protein zeta)
